Organism: Homo sapiens
Source: Harmonizome dataset HMDB Metabolites of Enzymes
Set type: metabolite
Association: protein-metabolite associations by manual literature curation
Measurement: association by literature curation

Genes (7):
- ABCB1 (ATP binding cassette subfamily B member 1)
- CYP11B1 (cytochrome P450 family 11 subfamily B member 1)
- CYP2C19 (cytochrome P450 family 2 subfamily C member 19)
- CYP2C9 (cytochrome P450 family 2 subfamily C member 9)
- CYP3A4 (cytochrome P450 family 3 subfamily A member 4)
- CYP3A5 (cytochrome P450 family 3 subfamily A member 5)
- CYP3A7 (cytochrome P450 family 3 subfamily A member 7)

Gene list: Fluconazole
A member of the class of triazoles that is propan-2-ol substituted at position 1 and 3 by 1H-1,2,4-triazol-1-yl groups and at position 2 by a 2,4-difluorophenyl group. It has been shown to exhibit antifungal activity. (Chemical Entities of Biological Interest Ontology, CHEBI_46081)
Link: http://www.hmdb.ca/metabolites/HMDB14342
